microRNA set: Aortic aneurysm abdominal
Species: Homo sapiens
Database: miEAA, MNDR precursor

microRNAs (24):
hsa-mir-1180, hsa-mir-1236, hsa-mir-1247, hsa-mir-126, hsa-mir-1287, hsa-mir-146a, hsa-mir-155, hsa-mir-21, hsa-mir-223, hsa-mir-29b-1, hsa-mir-511, hsa-mir-545, hsa-mir-582, hsa-mir-589, hsa-mir-600, hsa-mir-611, hsa-mir-619, hsa-mir-627, hsa-mir-635, hsa-mir-641, hsa-mir-654, hsa-mir-662, hsa-mir-769, hsa-mir-935
